Organism: Mus musculus
Source: Alliance of Genome Resources disease annotations
Evidence codes: IEA electronic annotation

Associated genes (3):
- Mthfd1 (methylenetetrahydrofolate dehydrogenase (NADP+ dependent), methenyltetrahydrofolate cyclohydrolase, formyltetrahydrofolate synthase): implicated via orthology, IEA based on MTHFD1 (Hsa)
- Pld1 (phospholipase D1): implicated via orthology, IEA based on PLD1 (Hsa), SPO14 (Sce)
- Pld2 (phospholipase D2): implicated via orthology, IEA based on SPO14 (Sce)

Disease: developmental cardiac valvular defect
A physical disorder that has material basis in homozygous or compound heterozygous mutation in the PLD1 gene on chromosome 3q26.
Identifier: DOID:0080633
Synonyms: cardiac valvular dysplasia 1; CVDP1; PLD1-related condition; PLD1-RELATED DISORDERS
Parent terms: is a Cardiac Valvular Dysplasia
